Organism: Mus musculus
Source: miEAA, miRBase Seed family mature

microRNAs (1):
mmu-miR-30b-3p

microRNA set: UGGGAUG
